Organism: Homo sapiens
Source: ChEA3 tissue library, heart
Content: genes co-expressed with the factor in samples of this tissue

Co-expressed genes (300):
RNPS1P1, GUCA2B, DNASE2B, RP13-346H10.2, BRD9P2, POU4F3, NEUROG2, PASD1, AC099799.1, RP11-53M11.5, CXorf58, RP11-60C6.5, KCNK9, AVP, FOXE3, RBMXL2, CHCT1, TRAV35, AP000721.4, SPANXN1, RP11-11A9.2, OR7E158P, LRRC3C, HMGN1P35, CTD-2521M24.10,
BTF3P4, LRRC37A13P, OR10J3, DNM1P31, RP11-445O16.2, VDAC1P10, MTCYBP13, NBPF13P, OR10G4, RP1-66C13.4, SIRPAP1, AC008592.3, RP11-83M16.4, RP11-350E12.4, C8orf89, BDH2P1, COX8C, CH17-124M20.1, DUSP5P2, IGHV3OR16-9, RP11-195F19.29, ARSH, KRT77, CTD-3116E22.6, BTF3L4P3,
RPS27P23, CCDC185, RP11-609L3.1, RP5-994D16.12, ALDH4A1, YY1P2, GAS2L1P1, RNFT1P3, OR13J1, CTD-2054N24.1, HMGB3P31, RP11-565P22.6, RPL7P56, RP11-451F20.1, RP11-407A16.1, CICP13, KNOP1P5, PAGE2, RP11-73B8.2, RP11-6K23.1, RP5-961K14.1, OR2AF1P, UQCRHP1, AMY1C, AC002075.3,
WWP1P1, RP3-467N11.2, AC104073.1, RP11-575C1.1, DMRTC1, RP11-302M6.4, MKRN6P, RP1-13D10.3, OR2L1P, AC090958.1, KRT18P17, RP11-317G22.2, RP11-540B6.2, RP11-163G10.4, MTCYBP4, RP11-815J4.7, GPR119, RP11-411B10.5, CROCCP1, RPSAP7, PEBP1P1, CTC-470C15.1, CICP11, RP11-216L13.17, DRD3,
WI2-2334D6.1, PVALB, RP11-349N19.2, CTC-360G5.8, IGBP1P3, HCRTR2, CTSLP6, OR6C70, AC092570.3, PRY2, GLULP3, MPC1L, PPP6R2P1, RP11-372K20.1, TMPOP1, RPS24P7, GAPDHP22, RP11-274J2.1, SSTR4, RP11-316E14.2, CTD-2022H16.3, CBY2, OR4F7P, CTAGE16P, AC136616.2,
CTB-60E11.11, ATP5MC2P4, ENTR1P1, ACTC1, FEM1AP4, TRPC7, CYCSP20, C1QTNF8, GDF2, MTCYBP22, SAGE4P, KRT223P, EEF1GP3, RP11-98L5.4, LL0XNC01-16G2.1, AC092421.1, NRBF2P2, H1-0, KIR2DL5B, KARS1P2, FAM170B, OSTCP5, PRAMEF14, LINC01556, DRD5P1,
RP11-666O2.4, AC006153.3, RP11-129H15.1, TEX13D, RP11-472B18.1, TAFA1, CES1P2, ZKSCAN8P2, RP11-392E22.3, RPL7AP28, CDC14C, GFRA4, OR4F2P, CTC-320C6.1, LHFPL7, VN1R87P, NCR2, CCT6P2, RP11-438P9.1, TRAV23DV6, BTF3P11, RP11-959F10.6, B3GAT3P1, BTF3P2, TRAF6P1,
RP11-288G3.4, HS6ST1P1, RP11-364B14.3, PHB1P11, MYO5BP3, RP11-342M1.6, Z83313.1, NTAN1P3, RP4-597N16.1, ACTR3BP6, RSPH14, HSPE1P5, MED15P4, UBE2DNL, GHC-602D8.2, AC234582.2, MTCO1P23, RP11-573D15.1, CROCCP4, ASS1P4, SLC9A3P1, RP11-65J3.6, RP11-681L4.1, IGHV1OR15-1, RP11-294C11.4,
SDCBPP2, TRBV29-1, MYO5BP1, RP11-62L10.1, RP1-13D10.2, RP11-568J23.1, AC027124.2, FAM231B, IGKV1OR1-1, PCP2, TOMM20P1, TTC24, HMSD, KRTAP16-1, MRPS21P3, PRKACG, MKRN4P, KB-1125A3.14, CRYBB2, DPH3P1, RP3-359N14.1, KIR2DP1, CTC-534B23.1, COX11P1, LL0XNC01-116E7.4,
CRYGC, RP11-126O22.3, GAPDHP19, NT5C1B-RDH14, TRAV19, RP11-192C21.3, RP11-339F13.2, CTA-714B7.4, RP11-369K17.2, KRT8P30, TAS2R2, TRAV17, RP11-807H22.5, NMS, DEFB115, AC092642.1, TEKT5, GAPDHP75, RPL21P2, RP11-79E3.1, RP11-613E4.4, AL121657.4, OR10G7, RPL7AP58, CHCHD2P9,
FTH1P22, ZNF519P3, C16orf86, ARHGAP42P2, MAPK6P2, FEV, SKA2P1, FTH1P19, RPS26P2, RP11-182N22.7, SALL4P6, RP11-368P15.1, RPL12P48, IGHV1OR21-1, ANP32D, RP11-540B6.3, RP11-1006G14.3, IGHV3-16, ZSWIM5P2, OBP2A, EIF1P4, CLK3P2, UQCRHP3, RP11-709P2.1, RPL7P54,
RHOXF1, DENND10P1, OR7E161P, CTA-313A17.3, RP11-599B13.6, AADACL4, RP11-472F14.4, MAGEC2, TLR12P, OR7E26P, SERPINA2, SMIM45, RP11-3K16.1, PGAM1P12, IGLV9-49, RP11-941H19.2, RHBDF1P1, SLC25A6P2, TRH, RP11-747H12.5, RP3-352A20.1, BEX4, CHEK2P4, HNRNPCL1, PPY

Transcription factor: ATOH7 (atonal bHLH transcription factor 7)
